Organism: Mus musculus
Source: UniBind robust binding sites (part 2 of 4)
Method: ChIP-seq peaks with a well-placed motif match, within 1000 bases of a transcription start site; from most of the collection's experiments

Genes with a site, most supported first, continued:
Eif3a, Phpt1, Pmpca, Entr1, Mrps2, Rapgef1, Odf2, Set, Ptges2, Zbtb6, Fign, Cry2, Apip, Pdhx, Eif2ak4, Gm28042, ENSMUSG00000087458, Jmjd7, Cdan1, Trp53bp1, Nop56, Snap25, Bcl2l1, Uqcc1, Ncoa3,
Gm11464, Psma7, Ss18l1, Uckl1, Zfhx4, ENSMUSG00000103843, Nbea, Med12l, Gm43570, Map9, Lrba, Pmf1, Syt11, ENSMUSG00000078684, Tpm3, Gatad2b, Aph1a, Trim33, Rsbn1, Slc16a1, Atxn7l2, Rwdd3, Dnttip2, Plekhf2, Gm25637,
Ttc39b, E130102H24Rik, Slc35d1, Cpt2, Mutyh, Toe1, Scmh1, Cdca8, Airim, Zmym4, Yars1, S100pbp, Mtfr1l, Srrm1, ENSMUSG00000093180, Slc35e2, Noc2l, Sri, Kmt2e, Nub1, Xrcc2, Gm40304, N4bp2, ENSMUSG00000106978, Usp46,
Ppat, Paics, Septin11, Gm43173, Lin54, Hfm1, Zfp605, Srrd, Hps4, Gcn1, 4932422M17Rik, Baz1b, ENSMUSG00000106237, Ap4m1, Mcm7, Wipi2, Uspl1, Mm2pr, Slc25a13, 1700012C14Rik, Adck2, Zfp777, ENSMUSG00000092928, Pyurf, Exoc6b,
Timcc, Chchd6, Tpi1, Fgfr1op2, Ints13, Med21, Ergic2, 4732416N19Rik, Clcn4, Mir5620, Zfp114, Cic, Dpf1, Zfp936, Rps11, Ftl1, ENSMUSG00000110350, Hikeshi, Rsf1, Aamdc, Coa4, Irag1, Gde1, Prkcb, Tufm,
Dock1, Champ1, Gm21769, Cdkn2aip, E030037K01Rik, Kxd1, Zfp827, Dnaja2, Katnb1, Chtf8, Ap1g1, Atmin, Zc3h18, Dcun1d5, Zfp26, Gm26592, Tmed1, Dcps, Sik3, Ice2, Tcf12, Gm37477, Cep63, Anapc13, P4htm,
ENSMUSG00000095798, Celsr3, Gm37714, ENSMUSG00000103785, Stt3b, Tmem42, Gm9856, Gm49323, Slc35a2, Cdk16, Klhl13, Gm14523, Pgrmc1, Zic3, Haus7, Pola1, Magt1, Chmp1b2, Tent5d, Armcx2, Bex2, Tsr2, Scml2, Gm15455, Ankrd39,
Rnf149, ENSMUSG00000101387, Nucleolin, ENSMUSG00000073627, Inpp5d, 1700067G17Rik, Tmem9, Tada1, Atf6, ENSMUSG00000053925, Adamts4, Exo1, ENSMUSG00000078184, Desi2, Sccpdh, Cdc42bpa, Trp53bp2, ENSMUSG00000073482, Lyplal1, B430219N15Rik, Ppil4, ENSMUSG00000019865, Vta1, Gm40614, Zfa-ps,
Macroh2a2, Pttg1ip, Zfr2, Gm48108, Cdk17, Gm47025, Gm48403, Dyrk2, Zmat5, Uqcr10, Gm11962, 4933406G16Rik, ENSMUSG00000032985, Rnf145, Irgm2, 2310033P09Rik, ENSMUSG00000072898, Tvp23b, Zbtb4, Slc25a11, Rnf167, Crk, Cpd, Pipox, Spag5,
Rnf135, Dhrs11, 4930502E09Rik, Trim37, Gm11491, Mir142b, Mir142, Xylt2, Gm11542, ENSMUSG00000089404, Pcgf2, Arl5c, ENSMUSG00000089049, Hdac5, Mir8101, Cdc27, Myl4, Galk1, H3f3b, Rpl36-ps1, Birc5, Gm9077, Ncoa1, ENSMUSG00000073233, Gm32828,
Gm9318, Dock4, Zfp277, Fbxo33, Wdr20rt, Mgat2, Rpl36al, ENSMUSG00000112392, Pcnx1, Acot6, Eml5, Atxn3, Ddx24, Gm49732, Atg2b, Gskip, 1700121N20Rik, Begain, H3c10, ENSMUSG00000105014, Gm48344, Gm33489, Erap1, Ell2, ENSMUSG00000114125,
Rasa1, Gm48730, Ocln, ENSMUSG00000042590, Pofut4, Rps24, Il17rd, Bmpr1a, Gm49120, Rnf17, Elf1, 4930449E01Rik, Zfp622, ENSMUSG00000115138, Laptm4b, Ndufb11b, Zbed4, Gm32885, Tmprss12, Zfp263, Smpd4, Comt, Txnrd2, Atg3, Slc35a5,
Tomm70a, ENSMUSG00000097896, Rwdd2b, Cldn6, Pdpk1, Zfp811, Gm26693, Ehmt2, Prrc2a, Gm17705, H2-Q4, ENSMUSG00000079505, Mocs1, Gm20540, Plin5, Lonp1, Pja2, Zbtb14, ENSMUSG00000117069, Gm49880, Gm31235, Gm6552, Cdkl4, ENSMUSG00000117565, Riok3,
Dnajc18, C330008A17Rik, Dnd1, Pcdhga4, Pcdhga8, Gm37165, Pcdhga9, Gm38182, Ppp2r2b, Isoc1, Tbc1d10c, Ppp1ca, Gm50251, ENSMUSG00000118263, Ccdc85b, Gm25855, Gm24453, Gm24452, Gm25894, ENSMUSG00000108414, Tmem179b, Mta2, Tmem109, Pabir1, Rnls,
Hectd2, Cfap43, Pdzd8, Nelfb, Tprn, Surf6, Nmi, Atf2, Selenoh, F2, Accsl, ENSMUSG00000081010, ENSMUSG00000082379, Tcp11l1, Bub1b, Rmdn3, Galk2, Stard7, ENSMUSG00000103957, Mtln, Itpa, ENSMUSG00000078955, Srsf6, Gm11465, Atp9a,
Gnasas1, ENSMUSG00000098342, ENSMUSG00000098535, Armc1, Mgarp, Pfn2, Naxe, Ssr2, Nup210l, Ilf2, ENSMUSG00000095701, Rnf115, Polr3c, Man1a2, Prmt6, ENSMUSG00000105509, Abcd3, Acadm, ENSMUSG00000082876, ENSMUSG00000082008, Slc25a51, Txn1, Cntln, ENSMUSG00000087332, Leprot,
Tut4, Agbl4, Zswim5, Rnf19b, 1700086P04Rik, Hdac1, Tmem234, Eif3i, Pum1, Taf12, Slc9a1, Mir5122, Clstn1, Cacna2d1, Tomm7, 1700096K18Rik, Ppm1g, Nsd2, Gm43458, Hs3st1, Fbxl5, Gm43182, Rbpj, Chic2, ENSMUSG00000072852,
Coq2, Pkd2, Tmem175, Gak, Gm26953, ENSMUSG00000098395, Iscu, Gm3786, Cux2, Cdk2ap1, Gtf2h3, Eif2b1, Papolb, Cttnbp2, Kcnd2, Lrrc4, Trbv12-2, ENSMUSG00000044211, Gm44058, ENSMUSG00000047905, Mat2a, Alms1, Dusp11, 4930553P18Rik, Aak1,
2610306M01Rik, Kbtbd12, 1700049E22Rik, Creld1, Gm43933, Mir200c, Mir141, Gm29008, Gm4968, Gpr19, Gm44258, Strap, Bicd1, Tsen34, Mboat7, ENSMUSG00000098900, ENSMUSG00000110105, ENSMUSG00000108518, ENSMUSG00000108304, Zfp383, Kmt2b, Mir3569, Lsr, Fam187b, Gpi1,
Tdrd12, Ccne1, Gm6871, Zfp141, Zfp977, Slc6a16, Gys1, Ruvbl2, Bcat2, Hdgfl3, Gdpd4, ENSMUSG00000097974, Far1, Thumpd1, Eef2k, Zfp553, Zranb1, LTO1, Bc1, Prr36, Ankrd10, Mir7238, Gm26978, Spata4, ENSMUSG00000089708,
Zfp869, ENSMUSG00000079011, Rln3, E2f4, Nutf2, ENSMUSG00000110586, Utp4, Derpc, Exosc6, Rpl13, ENSMUSG00000064450, Map10, Pard3, 1700019J19Rik, ENSMUSG00000059658, Gm16302, Zfp846, Kri1, Zbtb44, Sh2d7, Sin3a, 4930461G14Rik, Celf6, Rfx7, 4930509E16Rik,
ENSMUSG00000094179, ENSMUSG00000094263, Snhg5, Zbtb38, Prr23a3, Amotl2, Pcbp4, Prss42, Prss50, Fbxl2, Acvr2b, Rpl14, Abhd5, 2010315B03Rik, Ezhip, Otud5, Gm6787, Wdr44, ENSMUSG00000118439, Gm14569, Rpl39, Rhox13, Tex13d, Mmgt1, Fmr1nb,
F8a, Rpl10, Gm371, Nap1l2, Gm9050, ENSMUSG00000098262, Bex3, Morc4, Nbdy, ENSMUSG00000109128, ENSMUSG00000102706, Ptp4a1, Arhgef4, Smim39, 1700019A02Rik, Abi2, 4933407L21Rik, Ecel1, Gli2, Snrpe, ENSMUSG00000097988, 4930590L20Rik, Colgalt2, Ppp2r5a, Syt14,
1700020N01Rik, Sobp, 9030612E09Rik, Gm48333, Msl3l2, Tektl1, Cbarp, Gm16270, Gm16280, Fgd6, Vezt, Gm49628, ENSMUSG00000112647, Pawr, Brcc3dc, Prorsd1, ENSMUSG00000085165, 4930524B15Rik, Slc22a21, Trim11, 2310058D17Rik, Rai1, Stx8, Cfap52, Eif5a,
Mir195a, Mir497b, Mir497, Rpa1, Smyd4, Abr, Suz12, Myo1d, 1700071K01Rik, ENSMUSG00000081342, Mrm1, Vezf1, Trim25, B230217C12Rik, Pecam1, Gm11691, Otop2, ENSMUSG00000113009, Sypl1, 4933406C10Rik, Atxn7l1, F730043M19Rik, Gm47020, Sec23a, Gm31447,
Klhdc2, Sgpp1, Dpf3, Angel1, Cdca4, H2bc1, Riok1, Cage1, Spin1, Ddx41, ENSMUSG00000114633, ENSMUSG00000110393, Pcsk1, Zcchc9, Tnpo1, Trappc13, Trim23, Shld3, Nt5el, Kcnma1, 4930519K11Rik, Dlg5, 4930527F14Rik, Gm41144, Ang2,
Sap18, Mir3077, Zdhhc20, Rnaseh2b, Fdft1, ENSMUSG00000115085, ENSMUSG00000060143, Mir17hg, Gm49033, Zfp706, Gm26766, Ext1, Zfp41, Vps28, Ift27, Gm49694, Tst, Mpst, Snu13, Bik, Ppp6r2, Ccnt1, ENSMUSG00000091050, Mcrs1, 1700120C14Rik,
Sp1, Hoxc5, Mir615, Nlrc3, Nudt16l1, Gm16861, Rrn3, Gnb1l, Rtl10, Eif4g1, Ehhadh, A230028O05Rik, ENSMUSG00000116581, Pak2, Dppa4, Zbtb11, ENSMUSG00000102101, Gm24164, Mir99ahg, Sod1, Psmg1, Brwd1, ENSMUSG00000117289, Gm5091, Jpt2,
Jmjd8, Rab40c, Zfand3, Gm50019, Zfp952, Apom, Ddx39b, Gm22589, ENSMUSG00000049832, ENSMUSG00000106106, Mad2l1bp, Tbcc, Dazl, Crim1, Taf4b, Rnf138, Galnt1, Pcdhga7, Pcdhga10, Dele1, 1700086O06Rik, ENSMUSG00000118193, Bvht, Zfp532, Gm36092,
Mex3c, Fads2, ENSMUSG00000086213, Prune2, Stambpl1, Kif11, Plce1, Cnnm1, Gm47936, Gm29594, Mxi1, Casp7, Rab11fip2, ENSMUSG00000091378, Nanos1, Brd3, Ttf1, Fnbp1, Zeb2, Zeb2os, Gm13572, Ttc21b, Sp3os, Chn1, Haglr,
ENSMUSG00000082108, Ino80, Map1a, Shc4, Eid1, Gpat2, Mertk, Bfsp1, Gm14121, Sox12, Xkr7, Fitm2, ENSMUSG00000053353, Sall4, Gm14261, Spo11, Ctcfl, ENSMUSG00000087382, Sycp2, Taf4, 4921531C22Rik, Skil, Usp13, Platr4, Miso1,
Snapin, ENSMUSG00000106376, Ube2d3, 4930539J05Rik, Lamtor3, Gm43689, Plag1, Aptx, Nfx1, Ube2r2, Tgfbr1, Pgap4, ENSMUSG00000087614, Zfp37, Dennd4c, Raver2, Dnai4, Prkaa2, Czib, Ttc39a, Ttc39aos1, Faf1, Atp6v0b, Oxct2b, Gm17244,
Rbbp4, Zbtb8os, Pef1, LOC108168713, ENSMUSG00000083001, Kif1b, Kmt2c, Drc1, Slbp, ENSMUSG00000106834, Letm1, Wfs1, Nsg1, Lcorl, ENSMUSG00000105459, Klf3, Rpl5, Ung, ENSMUSG00000081228, Usp12, Gm43156, Gm24105, ENSMUSG00000105790, Gm43921, Kdm7a,
Gm49041, Zfp212, Zfp467, Lrrc61, ENSMUSG00000107574, ENSMUSG00000081669, Gm5577, Zxdc, Fgd5, Jagn1, Vhl, Erc1, Hdhd5, Apobec1, Gdf3, Pbp2, Stk38l, Eml2, Mir330, ENSMUSG00000108854, Ercc2, Rabac1, Rab4b, Psmc4, Catsperg2,
Zfp84, Gm10640, ENSMUSG00000092191, Gm45437, Ptpn5, 4930429H19Rik, Omp, Pold3, Mrpl17, Rbmxl2, Ric3, 1110004F10Rik, ENSMUSG00000087621, Plekha7, Itgal, Zfp941, Sirt3, Psmd13, Adam32, Got1l1, Triml2, Tmem192, Gm45242, Rab8a, Gm16091,
Otud4, Rnf150, Ddx39a, Palm3, Amfr, Gins2, ENSMUSG00000097773, Tmem123, Cfap300, Siae, Spa17, Sorl1, Cd3e, Gm48720, Gm47178, Rora, Gsta4, Ooep, Prr23a1, Prr23a2, Ppm1m, Cmc1, Gm17399, Zfp445, Xiap,
Usp26, Tm9sf5, Otud6a, ENSMUSG00000031325, Rps6ka6, Tmsb4x, Fam178b, Fam117b, Unc80, Spag16, Gm28536, Rpl28-ps1, Gm7241, Cdc73, Arpc5, Alyref2, ENSMUSG00000094668, Mark1, Utrn, Aig1, Map7, Rwdd1, Gm48045, Fyn, ENSMUSG00000111293,
Fam184a, Mcu, ENSMUSG00000071280, Psap, Sumo3, Gm49325, Rps15, Celf5, Zfp938, Gm34297, Gm47220, Bbs10, Taf7l2, 4933411E08Rik, 4930477N07Rik, Grip1os2, Smarcc2, Mir8105, Myl6, Limk2, Ap1b1, Dbnl, Lgalsl, Gm12037, Fancl,
Eml6, Acyp2, Ranbp17, ENSMUSG00000086933, Or2t45, Or2b11, Or2w25, Flii, Aldh3a2, Ccdc42, Myh10, Mir6926, Rilp, Tlcd1, Mir7653, ENSMUSG00000083395, Atad5, Fbxl20, Vps25, Rdm1, ENSMUSG00000065767, Tlk2, ENSMUSG00000099681, Dcaf7, Cacng5,
Gm11726, Sh3yl1, Acp1, Gm48117, Dtd2, Nubpl, Rpl10l, Vcpkmt, Rtn1, Gm5436, Sptlc2, Dicer1, Mta1, 1700016G22Rik, Tubb2a, Rpp40, Gm48746, Gm29458, Txndc5, ENSMUSG00000114638, Elovl2, Kif13a, Thoc3, Dapk1, Prxl2c,
Zfp595, 9330111N05Rik, Gm4211, Msh3, Dhfr, AW495222, Plpp1, Gpx8, Glud1, Shld2, Gm19129, Gm8353, Gm48975, Tmem260, ENSMUSG00000095299, Gm48909, Nup58, Trim35, 1700001G11Rik, Dock5, Rcbtb2, Slain1, ENSMUSG00000093192, Rap2a, Nipbl,
Dap, Mtss1, Sqle, Arhgap39, ENSMUSG00000068226, Wbp2nl, Cyb5r3, Gm49463, Arhgap8, Brd1, Panx2, Tuba1a, Gm49450, Tmt1a, Acvr1b, Cdip1, Rpl39l, Ppil2, 2510002D24Rik, Gm28539, Gm30505, Mb21d2, Zfp654, Cggbp1, ENSMUSG00000116799,
Scaf4, Dyrk1a, Mpc1, Nme3, Stub1, Bltp3a, Ndufv3, Pknox1, ENSMUSG00000093323, Gm50455, Gm50000, ENSMUSG00000092512, AA388235, ENSMUSG00000083522, Gm16181, H2-D1, Cul7, Ubr2, Gm20517, Bysl, Med20, Rpl36, Dus3l, Epb41l3, Smchd1,
ENSMUSG00000073647, Cables1, Mir1901, ENSMUSG00000097440, Ap3s1, Atg12, Mbd2, Pias2, 4930481A15Rik, Atg2a, ENSMUSG00000084825, Rps6ka4, Tut1, Asrgl1, ENSMUSG00000024658, Plpp6, Spata6l, Fra10ac1, As3mt, Pdcd4, Tcf7l2, Sephs1, Nacc2, Tmem250, Egfl7,
Gm20532, ENSMUSG00000025201, Ambra1, Slc27a2, Ckap2l, Gm14023, Snrpb, Slc23a2, Gm14051, Ncoa6, Tomm34, Arfgef2, Lama5, Prkci, Adad1, Plk4, ENSMUSG00000072387, Trim59, Tmem131l, ENSMUSG00000105654, Adar, She, Crtc2, Prkab2, ENSMUSG00000057359,
Mir760, ENSMUSG00000105057, Cisd2, Pdha2, Spata1, Gng5, Wls, Gm11839, Rbm12b1, Coq3, Ufl1, Atp8b5, ENSMUSG00000087383, Kdm4c, ENSMUSG00000085482, Dmrtb1, Tesk2, Sf3a3, 5730409E04Rik, Fuca1, Agtrap, Acot7, Ttll10, Gm13648, Gatad1,
Pclo, Wdr19, Gm43323, Cox7b2, Tmem165, Rest, Rufy3, Cnot6l, Thoc2l, Dr1, 2900026A02Rik, Sppl3, Vsig10, ENSMUSG00000072688, AI480526, Eif4h, Iqce, Tmem130, Tex26, Vps50, Col1a2, St7, ENSMUSG00000098567, ENSMUSG00000098767, ENSMUSG00000098874,
ENSMUSG00000094557, Ino80b, Pcyox1, Sec61a1, Gm44430, Gm20426, Lrig1, Gm44107, ENSMUSG00000083443, Prmt8, Plbd1, Pik3c2g, Plekha5, Sinhcaf, ENSMUSG00000085355, Mir290a, Mir291a, Mir291b, Mir293, Mir292, Mir292b, Mir290b, Rps9, Nat14, Rasl2-9,
Zfp541, Hif3a, Vasp, Rpl7a-ps8, Cep89, Faap24, Nomo1, Tjp1, Zfp592, Gm44899, Usp35, Rps4l-ps, Arl6ip1, Syt17, Arhgap17, Gm30928, Nfatc2ip, Gm45141, Mapk3, Sephs2, Fuom, Taldo1, Cd151, Gm10575, Trappc5,
Gm45231, Gm35021, Gm34099, Myo9b, Haus8, Mast1, Cklf, Atp6v0d1, ENSMUSG00000104168, Gm45888, Ddx19b, Cdt1, Aprt, Sprtn, Exoc8, Smco4, ENSMUSG00000111726, Mpzl3, Gm48840, Psma4, AY074887, Ube2q2, Fem1b, Dis3l, Pdcd7,
Tpm1, Cd109, Ackr4, Poc1a, Dcaf1, Hyal2, Gm9917, Ccdc51, Tma7, Mpc1l, Med14, Gm14634, ENSMUSG00000081858, Spin4, Rps4x, Taf7l, Armcx6, Tceal1, Gm8061, Usp51, Klf8, Ubqln2, Lactb2, Stau2, ENSMUSG00000100110,
Phf3, Cnnm4, Tsga10, Gm26805, ENSMUSG00000101702, Coq10b, ENSMUSG00000103030, Boll, Gm20257, Bmpr2, Cyp20a1, Zdbf2, ENSMUSG00000087561, ENSMUSG00000092705, Gm29125, B3gnt7, Gm28626, Vps4b, Dennd1b, Rnf2, Stx6, Aida, Brox, Rcor3, Fbxo5,
Ltv1, Gm20655, Perp, Tspyl4, Lin28b, ENSMUSG00000112552, Asf1a, Mcm9, Mir6906, ENSMUSG00000045391, Arid5b, Csnk1g2, Cactin, Txnrd1, Gm40723, Gnptab, Chpt1, Snrpf, 4933408J17Rik, Gm47667, Btg1, Atxn7l3b, ENSMUSG00000097185, Myrfl, Rnf41,
Ahsa2, 1700030C12Rik, Gm47279, Trim7, Zfp62, Mapk9, Mrnip, Slc22a5, Cdc42se2, ENSMUSG00000087347, Mir6923, 2810408A11Rik, Neurl4, Phf23, Med11, Ccnq, Lyrm9, Adap2os, Slfn4, Aatf, Smg8, ENSMUSG00000084796, ENSMUSG00000078706, Smarce1, Hap1,
Etv4, Meioc, Spata32, Limd2, ENSMUSG00000075480, St6galnac2, Rps7, Npas3, Mia2, Ubr7, Gm20604, Gon7, Gm28051, Serpina3h, Trim27, Abt1, H2bc4, H2ac6, Phactr1, Mcur1, 4931429P17Rik, Gm47942, Clptm1l, Cetn3, ENSMUSG00000097793,
Bdp1, Ccdc125, Zswim6, Gm48600, Atxn7, Psmd6, Gm48860, Thrb, Gm48395, Anxa7, Polr3a, Dennd6a, Dph3, Oxnad1, Gprin2, Styx, Mapk1ip1l, ENSMUSG00000114977, Gm37194, Pip4p1, Rnase12, Tmem253, Trim13, ENSMUSG00000115531, Wdfy2,
Mir8098, Itm2b, Gm48944, Gm49218, Fgf14, Rpl37, Trps1, Mir1907, ENSMUSG00000097085, Triobp, Dennd6b, Chkb, ENSMUSG00000079242, Gm44502, Kif21a, Scn8a, Pla2g10, Top3b, Rfc4, ENSMUSG00000116733, Gm49695, Gm536, Iqcb1, Eaf2, Gsk3b,
ENSMUSG00000116643, Serac1, Gtf2h5, ENSMUSG00000117488, Brd2, Vars1, Atp6v1g2, Nfkbil1, Dnph1, Kdm4b, Fbxl17, Gm9351, Tmem178, Mta3, Abcg8, ENSMUSG00000117476, Zeb1, ENSMUSG00000063087, ENSMUSG00000103138, Arhgap12, Ss18, ENSMUSG00000071867, Gm50265, Pcdhb18, A930012L18Rik,
Dmxl1, Gm50361, Gm4221, Impa2, Setbp1, Gm50432, Tesmin, Znrd2, Gm50387, Polr2g, Tle4, Pank1, Gm25268, Morn4, ENSMUSG00000084641, Borcs7, Sfmbt2, Fbh1, Acbd5, Arrdc1, Npdc1, Gtf3c5, Ak8, Spaca9, Zer1,
Tor1a, Gm23369, Rabgap1, Zbtb26, Orc4, Mbd5, Neb, Slc25a12, Ptpmt1, ENSMUSG00000091037, Trim44, Elf5, Prrg4, Dnajc17, Zfyve19, Pla2g4e, ENSMUSG00000087555, Crls1, Gm14104, Gm14133, Snta1, Blcap, ENSMUSG00000085274, Gm14260, Dnajc5,
Rgs19, Mecom, Atp11b, Mccc1, Mccc1os, 2400006E01Rik, 5031434O11Rik, Gm38200, Schip1, ENSMUSG00000056023, Gm26771, Arhgef2, Ankrd34a, Selenof, Hs2st1, ENSMUSG00000085773, ENSMUSG00000099114, Chchd7, Gm11841, Atosb, ENSMUSG00000096974, Tmeff1, Gm12442, ENSMUSG00000099002, Gm25053,
Ecpas, Tle1, C630043F03Rik, Mllt3, Gm12631, Cyp2j9, Ift25, Gm12828, ENSMUSG00000087307, Snora16a, Snhg12, ENSMUSG00000105911, Fam76a, Pithd1, ENSMUSG00000066178, Mul1, ENSMUSG00000093919, Srm, Nol9, Tas1r1, ENSMUSG00000086810, 9430015G10Rik, ENSMUSG00000104577, ENSMUSG00000081242, Chpf2,
ENSMUSG00000105422, Insig1, Gm26608, Gm9924, Ywhah, Smim20, Lias, Rpl9, ENSMUSG00000107125, Naa11, ENSMUSG00000097516, Ttc28, Grk3, ENSMUSG00000094377, ENSMUSG00000096243, Gm14507, Ksr2, Anapc5, Zp3, ENSMUSG00000106190, Ttyh3, Foxk1, Arpc1a, Gm20619, Akr1b10,
Znrf2, Gfpt1, Gm44442, Rybp, Arl8b, Lhfpl4, Cand2, Bid, Igbp1b, Tm7sf3, Klhl42, Sae1, Ppp1r14a, 2610021A01Rik, Cyth2, Gm45444, Tsg101, Lrrc28, Gm44734, Mir9-3, Tm6sf1, Gm45014, Gdpd5, Pik3c2a, ENSMUSG00000108461,
Rps15a, Sh2b1, Bub3, Zfp358, Shcbp1, Tacc1, Psme3ip1, Rspry1, Zfp90, Gm17720, Tle7, Cog4, Sf3b3, 2310022B05Rik, Rps25, Trappc4, Pafah1b2, Tspan3, Glce, Mir5133, ENSMUSG00000096160, Myo5a, Gm28552, ENSMUSG00000101615, Gpx1,
Gm37401, Qars1, Ndufaf3, ENSMUSG00000103103, Mir191, Plxnb1, Rpsa, Gm24044, Lztfl1, Timp1, Uxt, A230072C01Rik, ENSMUSG00000087586, Ndufa1, Rnf113a1, Rhox2-ps, C1galt1c1, ENSMUSG00000087365, Map7d3, Rlim, Gprasp1, H2bw2, Lrch2, Rragb, ENSMUSG00000098104,
Lypla1, Gm37988, Gm28755, Zfp451, ENSMUSG00000102471, Cul3, Lrrfip1, Stk25, Ccnt2, 2900009J06Rik, Rassf5, Mir135b, Ivns1abp, ENSMUSG00000100954, Swt1, Trmt1l, Tsen15, Qsox1, Aldh9a1, Akt3, Catspere1, Psen2, Gm31728, Hhipl2, Eprs1,
ENSMUSG00000097261, D1Pas1, Gm37912, Epm2a, Gm10335, Cenpw, Calhm5, Nt5dc1, Slc25a16, ENSMUSG00000037747, Gm15398, Slx9, Tle5, Lta4h, Gm47708, ENSMUSG00000112706, Kcnmb4, Kcnmb4os2, Rap1b, Gm47024, Srgap1, Pip4k2c, Kif5a, ENSMUSG00000040195, ENSMUSG00000087163,
Drg1, Ehbp1, ENSMUSG00000086243, Cyfip2, Cdk2ap1rt, Gm12194, ENSMUSG00000080918, Jade2, Vdac1, Ndel1, Dbil5, Gemin4, Tmem97, ENSMUSG00000095969, Gm29202, Gm20644, Psmd3, ENSMUSG00000085955, Hexim1, Cep95, ENSMUSG00000088529, Mir6516, Tha1, Timp2, Mcrip1,
Tex19.2, Myt1l, 1700104L18Rik, Daam1, Fntb, ENSMUSG00000098601, Rnf113a2, Dlst, Eif2b2, Nek9, Bcl11b, Gm5628, H1f1, H3c1, ENSMUSG00000100760, Phf2, ENSMUSG00000086889, ENSMUSG00000091383, ENSMUSG00000106200, Uimc1, Ptdss1, Mterf3, Zfp738, Gm48102, ENSMUSG00000114055,
Ankrd31, ENSMUSG00000085340, Ddx4, Gm9848, Prkcd, Ap5m1, Exoc5, Parp2, Rpph1, Arhgef40, Zmym5, 2410022M11Rik, Fhip2b, 1700084J12Rik, Nipal2, Gm35019, Atad2, Mpped1, Sco2, Arf3, Dip2b, Slc4a8, Gtsf1, Glis2, Pam16,
Ubald1, Mgrn1, Atf7ip2, Slc7a4, Ppp1r2, B4galt4, Drd3, Dop1b, Gm49618, Gm49797, Arid1b, Prkn, Pacrg, Tnfrsf12a, ENSMUSG00000094969, Gm50245, Pdxk-ps, Notch3, Gm50336, H2-T13, Adgrf5, Supt3, Gm17080, Mymx, Lrrc73,
Srf, Vapa, Ppp4r1, Gm49941, Tgif1, Gm9320, Cebpzos, Cyp1b1, Nrep, Gm10549, Nr3c1, ENSMUSG00000118375, Gm26012, Cpt1a, Mir192, Mir194-2, Wdr74, Ubxn1, Prpf19, Ms4a13, 4930526L06Rik, ENSMUSG00000051548, Dmrt3, Pgam1, Slf2,
Nt5c2, Rpp38, Phyh, Pfkfb3, Arhgap21, Abi1, Cacna1b, Dnlz, ENSMUSG00000086779, Sptan1, 1700019E08Rik, Arl6ip6, Prpf40a, Gm13544, Ube2e3, Iftap, Nop10, Spint1, Gabpb1, ENSMUSG00000098024, Smim26, Ccm2l, E2f1, Svs5, Prelid3b,
ENSMUSG00000103848, Zc2hc1a, Dnajc19, Ccna2, Gm37261, Mnd1, Prcc, Bglap3, Pbxip1, S100a11, Mcl1, Celsr2, Arln, 4933405D12Rik, Pip4p2, Tmem215, Sigmar1, ENSMUSG00000087142, ENSMUSG00000086211, Zfp462, Klf4, Ctnnal1, Rasef, ENSMUSG00000085034, Ndc1,
Glis1, ENSMUSG00000092723, Magoh, ENSMUSG00000095676, Foxj3, Hpca, Zbtb8a, Ythdf2, Rcc1, Aunip, ENSMUSG00000085002, Usp48, Gm13238, Tmem274, Klhl21, Gm9768, Hes5, Gm20421, Rundc3b, Cc2d2a, Qdpr, Sepsecs, Pgm2, Gm43769, Chrna9,
Commd8, Gm43432, Ccdc60, Hspb8, Wsb2, P2rx7, Rfc2, Hip1, Pomp, Gm20756, ENSMUSG00000043340, Gm42547, Impdh1, Atp6v1f, Mest, Gm43293, ENSMUSG00000080242, Zfp282, Krabd3, Gm16630, Igf2bp3, Cycs, 5430402O13Rik, Copg1, 4933427D06Rik,
Gm20696, Eif4e3, ENSMUSG00000087946, Ret, Gm20692, Gm44148, Dusp16, Hebp1, Ldhb, Zfp444, Six5, Zfp109, Prx, ENSMUSG00000087371, Gm26604, Arhgap33, Gm28453, Htatip2, 3110040N11Rik, Gm45845, Gm45016, ENSMUSG00000062235, ENSMUSG00000108866, Knop1, Iqck,
Acsm4, Cd2bp2, Mki67, Phlda2, Camsap3, Rasa3, 6820431F20Rik, Zdhhc2, Casp3, Primpol, Fbxo8, Cep44, Klhl2, Slc25a42, Nfix, 4921524J17Rik, 1700051O22Rik, Rbl2, Adad2, Gm4316, Ccsap, Arv1, Ttc13, Amotl1, ENSMUSG00000111085,
Dpy19l2, Vps26b, Ncapd3, Gm48565, Fdx1, Zc3h12c, Igdcc4, Igdcc3, Rab8b, Gm47110, Gm2109, Trpc1, Atr, 1700065D16Rik, Gm28548, Cacna2d2, Rhoa, Tcta, ENSMUSG00000092915, Gm38163, Gm49209, 4930545L08Rik, Golga4, Exog, 4930516B21Rik,
Csrnp1, Slc25a38, Klhl40, Gm47108, 9530059O14Rik, Gm26618, Zfp280c, Hmgb3, Gspt2, Snx12, Tsc22d3, Gm7593, Cox5b, Mreg, Dusp28, Gpr35, Htr5b, Mcm6, Cd55, ENSMUSG00000085526, Mapkapk2, Elk4, Lgr6, Csrp1, Suco,
Gm7626, ENSMUSG00000073486, Ahctf1, Srp9, Gm34882, Plagl1, ENSMUSG00000098635, E030030I06Rik, Calhm6, Zbtb24, Snx3, Cabin1, Gm35721, Atp5f1d, Timm13, Gna11, AU041133, Tdg, Chst11, Actr6, 4930459C07Rik, Nap1l1, Gm38289, Marchf9, Stat2,
Nf2, Znrf3, Myl7, Hus1, Ikzf1, ENSMUSG00000085652, Bcl11a, Mpg, Fbll1, Msantd5, Platr20, Fstl4, Igtp, H2bc27, Tmem107, Chd3, Taok1, Myo18a, Znhit3, Rpl13-ps1, Usp32, Ppm1e, Mrpl10, Lrrc46, Plekhm1,
Wbp2, Faap100, Platr19, ENSMUSG00000066629, Ywhaq, Gm4419, Adi1, Polr1f, Crppa, ENSMUSG00000091007, Gm48715, Ppp1r36, Sel1l, Flrt2, Gm47648, Brf1, 9230104M06Rik, Arid4b, Gm6562, H4c12, Eci2, Hnrnpa0, Platr25, Fastkd3, Mtrr,
Atg10, Gm47088, Gfm2, Nsa2, ENSMUSG00000103545, Top2b, Rft1, Fermt2, Slc35f4, Gm29015, Cdadc1, Tnfrsf19, ENSMUSG00000115639, ENSMUSG00000115355, Gm49263, Grhl2, Gm16136, Azin1, Gm49077, Naprt, Tonsl, Gm8233, Gm18911, Slc25a17, Rtl6,
ENSMUSG00000116409, Or2c1, Cyp2ab1, Fetub, Nrros, Ccdc14, Ndufb4, Rmp64, Urb1, Cfap298, ENSMUSG00000116607, Runx1, Ets2, Cep43, Zfp598, Rps2, Snora64, Snora78, ENSMUSG00000090101, Ciao3, Abcg1, Marchf2, H2-K1, Hspa1b, Gnl1,
Prr3, Nudt12, Lpin2, Dpy30, Strn, ENSMUSG00000117431, Thoc1, Gm7720, Dsc2, Gm50199, Gm38225, Pcdha4b, Pcdha4, 3222401L13Rik, Gramd2b, Gm6978, ENSMUSG00000110211, Mbd1, Eml3, Rom1, Fth1, Gm15962, D030056L22Rik, Smc5, ENSMUSG00000096796,
Tctn3, Entpd1, Rrp12, Got1, Gm35460, Actr1a, Pnlip, Mcm10, Gm13384, Hacd1, Tor1b, Uck1, ENSMUSG00000086939, Rabepk, Dab2ip, Morn5, Ndufa8, Stk39, Cers6, Dync1i2, Hat1, Rapgef4, Wipf1, Chrm4, Cat,
Fam98b, Eif3j1, ENSMUSG00000104603, Terb2, Patl2, Snrnp200, 1810024B03Rik, Ptpra, Actl10, Eif2s2, Sack1d, Cebpb, Zbtb10, Ralyl, ENSMUSG00000102215, Gm42692, Mbnl1, Rapgef2, Dclk2, Iqgap3, Khdc4, Gm43714, 1500004A13Rik, Pmvk, Ltap1,
Ubap2l, Gm53012, Anp32e, Sv2a, Atp1a1, Kcna3, Ampd2, Gm12500, Rnpc3, 2410004B18Rik, Ndufaf6, Gm23043, ENSMUSG00000086139, Klhl9, Gm26566, ENSMUSG00000085710, Ybx1, Gm37817, Ago4, Ccdc28b, Trnau1ap, Zfp593os, Hnrnpr, Pink1, ENSMUSG00000098364,
Tmem82, Tmem52, Nkx1-1, Fam53a, ENSMUSG00000097271, Pi4k2b, Spata18, Art3, Pigg, Gm43081, P2rx2, Gm22740, Aldh2, Gm42879, Bcl7a, ENSMUSG00000087336, Mir7032, Arl6ip4, Rimbp2, Por, Cyth3, Aimp2, ENSMUSG00000079109, Ccz1, ENSMUSG00000093856,
Baiap2l1, Dmrt1i, Gm15709, Wdr95, Ppp1r9a, Gm22267, Lncpint, Gm24230, Fkbp9, Tet3, Dguok, Tex261, H1f10, ENSMUSG00000106591, Vmn1r48, Arl6ip5, Rpusd3, Atp6v1e1, Pex26, AU018091, Ube2m, Tmem160, Apoc2, Gm44658, Pmis2,
ENSMUSG00000104113, Kctd15, Pdcd5, ENSMUSG00000089273, Zfp536, Gm33989, Kcnc3, ENSMUSG00000109491, Gm5900, Parva, Tead1, Eif3c, Gm25579, Cln3, ENSMUSG00000108382, Dctpp1, Gm45110, Phkg2, Gm28198, Gpr26, Gm35147, Lhpp, Ptpre, Urah, Ano9,
Ctsd, Nap1l4, Xab2, Pet100, Fcor, Gm39121, Gm18393, Leprotl1, Vps37a, Cnot7, Tlr3, Gm45542, Snx25, Pgpep1, Mast3, Ap1m1, Slc35e1, ENSMUSG00000097000, Smad1, Gab1, ENSMUSG00000109587, Siah1a, ENSMUSG00000074178, Nae1, Ca7,
Cmip, Gm45894, Rab4a, Ccdc82, Mre11a, Ankrd49, Zfp266, Mrpl4, Jam3, Adamts15, Zfp202, Dpagt1, Rexo2, Npat, Atm, Ptpn9, Tle3, Rps27l, Mindy2, Gm10642, Myo5c, Scg3, Gm47430, Ttk, Gm23856

Transcription factor: Yy1 (YY1 transcription factor)
